Gene-disease associations from all sources, text mining included, DisGeNET
Organism: Homo sapiens
Each line gives the genes, then the name.

CAST, DOCK3, GRIN2B, MAP3K5 -> Glaucomatous retinal degeneration
CYP1B1, MYOC, ASB10 -> Glaucomatous visual field defect
LMX1B, SCARF2 -> Glenoid fossa hypoplasia
BRCA2 -> Glial tumor of brain (disorder)
TP53 -> Gliofibroma
ATRX, GFAP, IDH1, TP53 -> Glioneuronal Tumor with Neuropil-Like Islands
BRAF, EWSR1, FGFR1, PATZ1 -> Glioneuronal tumor
COL4A5, BSND -> Global glomerulosclerosis
CHN1, WFS1 -> Globe retraction and deviation on adduction
PSG5, SLC6A4, CENPJ -> Globus Hystericus
GLMN -> Glomangioma
CFH -> Glomerular subendothelial electron-dense deposits
UMOD -> Glomerulocystic Kidney Disease with Hyperuricemia and Isosthenuria
VEGFA -> Glomeruloid hemangioma
IGF1 -> Glomerulomegaly
FN1, CD46, SCGB1A1, PACC1, CFHR5 -> Glomerulopathy with fibronectin deposits
SDHC, SDHB, SDHD, SDHAF2, VEGFA -> Glomus Jugulare Tumor
BRAF -> Glomus Tumor of Uncertain Malignant Potential
BRAF -> Glomus tumor, malignant
SDHD, SDHAF2 -> Glomus tympanicum paraganglioma
SDHD, SDHAF2 -> Glomus vagale tumor
EGFR, KRT7, TAL1, SCLY -> Glottic Squamous Cell Carcinoma
SERPINA1, SPON1 -> Glucagon measurement
GCG, GCGR, HPSE -> Glucagon resistance
SLC5A1 -> Glucagon-like Peptide-1 measurement
CLCN2, KCNJ5, FAM131A -> Glucocortocoid-insensitive primary hyperaldosteronism
GPI, HAMP -> Glucose phosphate isomerase deficiency
FTCD, SLC46A1 -> Glutamate formiminotransferase deficiency
GCLC, GSR, GSS -> Glutamate-cysteine ligase deficiency
GLUL -> Glutamine deficiency, congenital
MIP, RBMS2, GLS2, SPRYD4, ASPG -> Glutamine measurement
ETFA, ETFB, ETFDH -> Glutaric Aciduria IIA
ETFA, ETFB, ETFDH -> Glutaric Aciduria IIB
ETFDH, ETFA, ETFB -> Glutaric Aciduria IIC
SUGCT, CAT -> Glutaric Aciduria III
ETFA, ETFB, ETFDH, GCDH, DNAJC19 -> Glutaric acidemia
GCDH, SYCE2, GAD1, IL2, DHTKD1 -> Glutaric aciduria, type 1
GPX1 -> Glutathione Peroxidase Deficiency, Hemolytic Anemia possibly due to
GSS -> Glutathione Synthetase Deficiency of Erythrocytes, Hemolytic Anemia due to
GPX1 -> Gluthathione peroxidase deficiency
